# ZNF416 (zinc finger protein 416)

Organism: Homo sapiens
Source: ChEA3 tissue library, innate immunity
Content: genes co-expressed with the factor in samples of this tissue

Co-expressed genes (300):
ZNF256, ZNF222, PUS3, PHF5A, MAD2L1BP, ZSWIM3, C18ORF21, SAP30BP, ZNF597, DOLK, ZNF140, MUL1, UQCC4, PSMA5, ZNF671, C8orf76, MED27, SIRT7, MGAT2, PDRG1, TRAPPC2B, ZNF132, PSMA2, ZNF324, SNRPB,
VMA12, E4F1, ZNF547, CD320, FOLR2, TTC4, EIF1AD, PSMB4, DDX56, ZNF17, BRF2, RIOK2, RBM22, CC2D1B, CDK7, CD99P1, C6orf47, DUSP5, UFD1, RAE1, IGLV9-49, ZC3HC1, RAMAC, PSMC1, ZNF581,
BID, GPR25, SEC61B, NAT1, GTF2E2, CIAO2B, ATG4D, RPL9P8, TRMT10C, AC012314.1, AC012314.2, AC012314.3, AC012314.4, AC012314.5, AC012314.6, MRPS2, KTI12, UBE2J2, HSF5, INTS5, MB21D2, PIK3R5, RNF185, ALG2, ABRAXAS2,
EMD, STX4, KEAP1, ATG101, RPS28P7, PNP, HPS6, TM2D2, MAP2K3, LRRFIP2, KLK1, CYP2J2, ELMO3, CCM2, NGDN, MRM3, CR2, COX5A, CHMP1A, UFSP1, AC096579.13, AAR2, CHCHD2, RP11-397D21.1, SRP19,
MRPS12, ALKBH1, DAP3, RPS12, IRF5, ZFYVE28, IGHV3OR16-13, CT45A11P, CDKN1A, NFKB1, UQCRFS1, MAGOH, MED20, AP5Z1, IGLV8-61, POLR1H, EGLN2, TRMT5, KRABD1, MYL12B, FAM3D, VEGFD, RPL12P33, NXT1, ZNF600,
FBXL12, RP11-397E7.4, USE1, UBL5, SERTAD1, MRPS18A, TMEM208, GS1-21A4.2, SDHAF2, LIN37, IGLV7-43, METTL18, GMEB2, RPL26P37, IGLV3-22, PPP1R8, BAG1, ELOF1, ARPC4, C2orf76, HLX, RPSAP9, SGF29, SH3GL1P3, RP11-439K3.4,
RPP38, MTCP1, IGLV2-18, RPSAP47, ELL, RP11-1166P10.8, C1orf50, NANS, MOB2, LCN10, RNF31, GET3, TIMM23, COX4I2, RPS5P7, IGKV2-4, KMO, TRAPPC4, CCDC71, AC096649.1, ADRM1, DRG1, EIF4A1, CTD-2192J16.15, TRAV25,
RP11-622A1.1, AC103563.2, LCMT1, RPS15AP32, SNX9, IKBKG, TNIP2, GPN2, SMIM12, GTF2H4, MRPS11, RP11-178L8.1, THG1L, RPL32P29, RP11-395C3.1, ZNF212, SERTAD3, CYP2D7, TMEM222, HCG22, GPATCH3, HAX1, RPL32P31, SDF2, ELL2,
COXFA4, PEX16, LENG1, GPR15, AEN, MRPL14, RP11-612J15.3, ARL8B, ZNF322P1, IGHVIII-38-1, POP7, IGHV3-49, IGHV1-3, CHTF8, PTRH2, FKBPL, ZNF410, TMEM18, HADH, DDX28, COPS4, IGKV1D-39, GNG5, RPS20P10, RP11-471J7.1,
IL19, PCIF1, OR3A2, RPL24, RP9, SSR2, LTAP1, MED7, NR2C2AP, CH17-224D4.2, SNX8, FREY1, TNFRSF1B, ZBTB9, COMMD5, MRPL32, CCNC, MPC2, CRYL1, IGLC6, RAMACL, SNX18P5, SNRPEP2, COX7C, DNASE1L2,
NAPA, IGHV4-4, RP11-302F12.1, MNMIP1, PEF1, PNO1, RNASE1, RP11-478C6.4, KRTCAP3, FCRL4, LRG1, RP11-1180F24.3, MPDU1, YY1AP1, ZNF519P4, BCRP5, RPL30P3, SERPINB1, NOB1, TRBJ2-2, RP11-147K6.1, RPL12P17, ILKAP, TRNAU1AP, PPP3CC,
APH1A, RP11-178C3.1, TEKT5, GFUS, CRY2, CNOT11, RP1-232L24.2, AC114755.5, DAP3P2, PSMC6, ZUP1, HINT1, MTERF3, INTS12, CLIC1, IGLC7, YJU2, IGHV3-36, ALYREF, NPC2, TPRA1, CGRRF1, PSMB3, RP11-485M7.1, MRPL11
